Organism: Xenopus tropicalis
Source: Gene Ontology annotations
Aspect: cellular component
Evidence codes: IBA biological aspect of ancestor

Genes annotated directly (1):
- mau2 (MAU2, sister chromatid cohesion factor): part of, IBA

Further genes annotated to more specific terms (1):
nipbl

GO term: SMC loading complex
A protein complex required for the loading of a structural maintenance of chromosome (SMC) complex, such as cohesin, condensin or SMC5/SMC6, onto DNA. Appears to be eukaryotically conserved.
Identifier: GO:0032116
Parent terms: is a nuclear protein-containing complex
Child terms with annotated genes: Scc2-Scc4 cohesin loading complex (1)
